Organism: Homo sapiens
Source: Enrichr library Rummagene signatures
Set type: gene sets mined from supplementary tables of open-access papers
Resource: https://rummagene.com/

Labelled down (260):
AAAS ABR ACVR2A AGMAT AGPAT5 AHCTF1 AK4 AK4P3 AKIRIN1 AMD1 AMIGO2 ANGEL2 ANKRD54 ARF4 ARFGAP3 ATP11C ATP2A2 ATPAF1 B3GAT2 BRDT CBR3 CCN2 CDC25A CDK5R1 CEBPG
CHCHD4 CHSY1 CLCN2 CLDN10 CNN3 COA3 COLEC12 COXFA4L2 CPT1A CUL2 CYB561A3 DAZAP2 DBF4 DBX1 DDX42 DDX55 DENND10 DENND10P1 DENND5A DHX32 DIMT1 DNAJC15 DNAJC3 DNAJC6 DRAM1
DTNBP1 DUOXA2 DUSP1 DYRK3 DZIP1 ECD EEF1B2 EI24 EIF2AK1 EIF3A EIF4A3 EIF5 ELL2 ELOVL6 EMC4 EMG1 ENPEP EPC1 ERCC1 ETNPPL ETV3 FAM204A FBXO11 FKBP11 GABARAPL1
GABARAPL3 GAS1 GATAD2A GJB5 GLIS1 GPR151 GRIN3A HDAC4 HMGN3 HNRNPA3 HSPA12A IGSF10 IL17D IL27 ING4 IQCB1 ITGB1BP1 JAZF1 KAT5 KCTD19 KDM2A KIF15 KLF17 KLF4 KLHL35
KLHL8 KPNA3 KRT5 LAMA5 LARP4 LCLAT1 LEPROTL1 LPCAT3 LUC7L2 MAGI2 MAK16 MAP1LC3B MAP1LC3B2 MAP3K3 MAP6D1 MATR3 MCC MCMBP METAP2 MLLT10 MMACHC MOB1A MOSPD1 MPHOSPH10 MPHOSPH6
MRPS18C MTREX MYCBP NAMPT NANOS1 NDUFAF1 NFIL3 NLRC4 NMNAT1 NOA1 NOL10 NPEPPS NSA2 NSD3 NSUN5 NSUN5P2 NUP153 OAT PABPC4 PEX12 PFKFB4 PHAX PIGY PIK3C2A PIP4K2B
POGK POLR1B POLR1C PPM1E PPP2R2A PPP2R5D PPP2R5E PPTC7 PRKAR2A PRKCQ PRNP PROX2 PSMD1 PTGES PTPN13 PTPN3 RAF1 RBM4B RBPMS2 RCL1 RDX RETSAT RHOA RIC3 RIIAD1
RND3 RNF122 RNF128 RNF149 RPP30 RRAS2 RRM2 RSL1D1 S100A2 SEPHS1 SETBP1 SETDB1 SETX SFT2D3 SHCBP1L SLA2 SLC16A14 SLC1A5 SLC25A21 SLC28A2 SLC44A3 SLC6A8 SLC71A1 SLC7A6OS SMARCA5
SMARCD2 SPG11 SRR STK38 STX18 STXBP1 SUCLA2 SULT1C3 SULT1C4 SYNC SYNE1 TATDN2 TBC1D4 TCF19 TCTN3 TENT2 TERF2 TESK2 TFB1M TGFBI TIMM9 TIPE1 TKTL1 TM4SF1 TMEM37
TMEM50A TOMM20L TOP2A TOP2B TP63 TPP2 TRIM37 TRIM59 TRIP12 TRPV1 TTC16 TTC24 TTC4 TTI2 UBA2 UBIAD1 UCK2 USP36 USP6NL VRK2 WNT8A XPA XPO4 XPO5 YPEL2
YPEL5 YTHDF3 ZC3H14 ZCCHC14 ZCCHC17 ZFAND5 ZHX3 ZMPSTE24 ZNF143 ZNF410

Set: PMC4162962-12864 2014 6433 MOESM5 ESM.xls-Down-Regulated-Unnamed 1
Study: PMC4162962
